Rhabdomyosarcoma
Homo sapiens, Human Phenotype Ontology gene annotations

Identifier: HP:0002859
Parent terms: is a Neoplasm of striated muscle; is a Soft tissue sarcoma
Child terms with annotated genes: Embryonal rhabdomyosarcoma (5); Alveolar rhabdomyosarcoma (5)

Genes with this phenotype in their diseases (15):
- BUB1 (BUB1 mitotic checkpoint serine/threonine kinase): Mosaic variegated aneuploidy syndrome (ORPHA:1052, occasional)
- BUB1B (BUB1 mitotic checkpoint serine/threonine kinase B): Mosaic variegated aneuploidy syndrome (ORPHA:1052, occasional)
- BUB3 (BUB3 mitotic checkpoint protein): Mosaic variegated aneuploidy syndrome (ORPHA:1052, occasional)
- CDKN2A (cyclin dependent kinase inhibitor 2A): Li-Fraumeni syndrome (ORPHA:524, occasional)
- CEP57 (centrosomal protein 57): Mosaic variegated aneuploidy syndrome (ORPHA:1052, occasional)
- CHEK2 (checkpoint kinase 2): Li-Fraumeni syndrome (ORPHA:524, occasional)
- DICER1 (dicer 1, ribonuclease III): pleuropulmonary blastoma (OMIM:601200)
- HRAS (HRas proto-oncogene, GTPase): Costello syndrome (OMIM:218040); Phakomatosis pigmentokeratotica (ORPHA:2874, occasional)
- MDM2 (MDM2 proto-oncogene): Li-Fraumeni syndrome (ORPHA:524, occasional)
- MLH1 (mutL homolog 1): mismatch repair cancer syndrome 1 (OMIM:276300)
- NBN (nibrin): Nijmegen breakage syndrome (OMIM:251260); Nijmegen breakage syndrome (ORPHA:647, occasional)
- NF1 (neurofibromin 1): neurofibromatosis type 1 (OMIM:162200); 17q11 microdeletion syndrome (ORPHA:97685, very rare)
- PTCH1 (patched 1): Monosomy 9q22.3 syndrome (ORPHA:77301, occasional)
- TP53 (tumor protein p53): Li-Fraumeni syndrome (ORPHA:524, occasional)
- TRIP13 (thyroid hormone receptor interactor 13): Mosaic variegated aneuploidy syndrome (ORPHA:1052, occasional)

Further genes annotated to more specific terms (6):
KEAP1 FOXO1 SLC67A1 PAX7 PAX3 MAD1L1
